Organism: Canis lupus familiaris
Source: Gene Ontology annotations
Aspect: biological process
Evidence codes: IEA electronic annotation

Genes annotated directly: involved in, IEA (6):
SMCHD1 METTL3 LRIF1 RBM15B RBM15 KAT8

Further genes annotated to more specific terms (7):
- CDYL (chromodomain Y like)
- HDAC3 (histone deacetylase 3)
- HNRNPK (heterogeneous nuclear ribonucleoprotein K)
- LBR (lamin B receptor)
- LOC491808 (E3 ubiquitin-protein ligase RLIM-like)
- RLIM (ring finger protein, LIM domain interacting)
- SPEN (spen family transcriptional repressor)

GO term: dosage compensation by inactivation of X chromosome
Compensating for the two-fold variation in X-chromosome:autosome ratios between sexes by heterochromatin formation leading to a global inactivation of all, or most of, the genes on one of the X-chromosomes in the XX sex.
Identifier: GO:0009048
Synonyms: X chromosome inactivation
Parent terms: is a sex-chromosome dosage compensation; is a heterochromatin formation
Child terms with annotated genes: random inactivation of X chromosome (7)
